# cementum mineralization (GO:0071529)

Organism: Rattus norvegicus
Source: miEAA, GO Annotations indirect mature

microRNAs (1):
rno-miR-214-3p
